Organism: Nakaseomyces glabratus CBS 138
Source: Gene Ontology annotations
Aspect: cellular component
Evidence codes: IEA electronic annotation

Genes annotated directly (2):
- CAGL0I02464g: located in, IEA
- CAGL0J08888g: located in, IEA

GO term: interphase microtubule organizing center
A microtubule organizing center found in interphase cells, which organize a longitudinal array of three to five MT bundles from the nuclear envelope during interphase. Each MT bundle is composed of two to seven MTs arranged in an antiparallel configuration, with the dynamic MT plus ends extending toward the cell tips and stable minus ends near the nucleus.
Identifier: GO:0031021
Synonyms: iMTOC; interphase microtubule organising center; interphase MTOC
Parent terms: is a microtubule organizing center
